# TAF7L

Organism: Homo sapiens
Source: Harmonizome dataset Pathway Commons Protein-Protein Interactions
Set type: interacting protein
Association: protein-protein associations from low-throughput or high-throughput protein-protein interaction data
Measurement: association by data aggregation

TAF7-like RNA polymerase II, TATA box binding protein (TBP)-associated factor, 50kDa. This gene is similar to a mouse gene that encodes a TATA box binding protein-associated factor, and shows testis-specific expression. The encoded protein could be a spermatogenesis-specific component of the DNA-binding general transcription factor complex TFIID. Alternatively spliced transcript variants encoding different isoforms have been found for this gene. [provided by RefSeq, Dec 2009] (NCBI Entrez Gene Database, 54457)

Genes (6):
SRPK2, TAF1, LRRK2, APP, TAF13, TBP

Link: http://www.ncbi.nlm.nih.gov/gene/54457
